# PMC8752757-42003 2021 2992 MOESM4 ESM.xlsx-Sheet0-Supplementary Data 1 MARK3 Overexpression Exerts Tumor-Suppressive Effects In OVCAR3 Cells MARK3

Organism: Homo sapiens
Source: Enrichr library Rummagene kinases
Set type: gene sets mined from supplementary tables of open-access papers
Resource: https://rummagene.com/

Genes (1337):
TDO2, DACT3, MTPN, ANGPT2, SOX1, DNAJB4, ZNF117, BIRC2, GATA1, IGF2BP1, EWSR1, SOX4, LEF1, EGR3, NUMB, MAP2K4, BRD2, HOXA9, INSIG2, FBXW7, NPPB, MIB1, PARP1, ATP7B, ISL1,
SMAD2, MAPK13, PRKCZ, E2F6, MYZAP, ARHGAP21, P4HB, CLU, GHRH, KIF3A, LDLR, MIA, IFNG, TNFSF8, JUND, ECM1, MMP1, FUBP1, MAPKAPK2, CASP1, RETNLB, HSPA5, RAF1, NAMPT, PCYT2,
KDM1A, ID4, EGR1, CASP8AP2, RHOB, TERF1, TFEB, TLR2, SPDEF, GNB2, OSBPL8, GNRH1, COMMD1, NASP, ID3, GPC3, CCNT1, RELA, COMMD3-BMI1, GAS2L3, CUX1, PPP2R5C, SH3GLB1, SRPK1, SAFB2,
TGFB1, CKS1B, TFDP3, MYB, TCF12, KLK6, ERBB2, LGALS3, GLP1R, TLR3, PGAM1, SNAI1, RAC1, MAP2K7, CELF1, ATG16L1, DNAJA3, HOXC6, MEN1, SFTPA2, THRB, ATG7, S1PR3, MECP2, PBX1,
TTN, GPI, CNTFR, GDF9, MAML1, ADRA1D, PLAUR, KLF2, NFE2L1, CCR1, CCL5, NRG4, EDN3, PTPN1, MAPK12, GPER1, RHO, LCAT, KSR1, CDKN1A, ATF2, CXCR4, MMP2, OSM, RANBP9,
SMAD4, IL5, KDM4C, SREBF2, TLR7, ZBTB33, MED1, FOXL2, HAS1, CDCA7L, DGAT2, SEMA7A, SMAD3, GH1, PDLIM2, SP100, BCL2, SBDS, ZNF506, PCGF2, BMP6, CD40LG, PTP4A3, CST3, F7,
ITGA5, SUMO2, JAG1, TARBP2, CASP2, KCNIP3, BARX2, BACE1, GTF2B, TP63, RPL11, STAT5A, POU5F1B, WNT5B, GNA15, WDR5, MYLIP, MSI1, GAST, IGFBP7, YWHAZ, PRKCI, SHC1, FGF8, UHRF2,
SOX11, PLG, ZNF880, CNGA3, RUVBL2, RBM14-RBM4, AIF1, ZNF708, CHGA, SPHK1, FZR1, KDM5B, FANCC, FOS, VEGFA, MAT1A, CDK5, MAX, HES7, IGF2, PROKR1, LMNB1, NCOR1, GDF2, UCP1,
PIN1, TYMS, CDCA2, SOX17, ITGA3, CHEK1, F2RL1, ACP1, FGF2, BACH1, KLF16, MCM4, EIF4E, PCDH11Y, CNR1, EP400, BCAR1, IDH2, EIF2AK3, POLR2M, PECAM1, NR1H3, SIN3B, CDC6, E2F3,
IFNB1, ANXA2, PSEN2, PRKAA1, TRAP1, MAP2K5, SULF1, SCD, UPF2, DAB2, DCX, NMB, THPO, UPF1, CYSLTR1, EGFR, EEF1A1, DCAF1, ZBTB17, BCL2L1, KLF4, YBX3, MCM3, TLR4, MPZ,
NUCLEOLIN, GRHL2, RBM5, IL3, CSNK2A1, PACS2, NRF1, IL12B, TGM2, ISG15, EGR2, FREM2, PRRX1, HNF1B, RASSF5, MYOC, AHNAK, CCDC3, CSNK2B, ATP2A1, ETV4, MST1R, BTNL2, CSHL1, NR1D1,
ARNT, ATM, PKNOX1, NDN, IRS2, TGFA, ERG, ACTL6A, CDC27, VCAN, SUMO3, SMOC2, PRKN, MAPKAPK3, CHUK, PTHLH, WWP1, MAP4K4, VDR, PRL, ZNF451, MEMO1, PDCD4, LIN28A, ADORA2A,
FGF7, ERBIN, NOX1, APC, ARHGDIG, IL2RG, KLF11, TNF, HRAS, GATA6, SAT1, SPTAN1, NTRK1, KRT14, CLDN7, MSI2, MAP3K14, FAM3B, NHERF1, IKBKG, PIK3R1, CERS4, ATAD2, PCDH11X, TRPV4,
MCL1, CRTC1, EIF3M, ATP2A2, NPC1, HNF4A, TBP, NOS2, SPRY2, CERS2, ZIC1, CFB, CD69, LPAR2, CSF3, MAPK15, SMC3, BRAF, ZNF486, SNRPE, ENO1, CTNNAL1, CAV1, PRKCD, APP,
CD24, CNBP, EFNA1, LIMA1, GNG2, PPP1R1B, ATF6, RAC2, WT1, WNT3, NPC2, F2, RGCC, PRKCE, MAP2K2, MKNK1, PDE3B, SCAP, NRXN1, DHX9, PADI2, DIABLO, HBP1, INHBA, DNMT1,
GMNN, MAGED1, NANOGP8, ANGPT1, TF, RBL2, XIAP, NRG1, CTNNBIP1, TFE3, HIF3A, WNT4, PML, ATP8A2, MACROH2A1, RHEB, EFNA2, CAPNS1, FOXA1, EFNA4, POU5F1, ZNF726, GNB1, NUPR1, SHH,
FASN, ESRRA, RBBP8, TREM2, MAFK, MYD88, ATIC, RORA, MAD2L1, NOG, ESR1, SLC12A6, SET, AQP1, SMAD7, HR, ACO1, TCOF1, WNT3A, PDGFB, POU2F2, C5AR1, CD14, CITED2, ZBED6,
TFAP2A, ADAM17, BSCL2, CARM1, WNT1, HNRNPA2B1, CD28, FTMT, PTK2B, FLI1, PTGES3, S100A6, MAFB, GFI1B, TASP1, ACVRL1, COLQ, TNFSF11, SNRK, PCYT1A, TBX2, NEUROG1, LRAT, ATP1A2, MAP3K3,
TRIB1, FABP5P3, PTTG1IP, ADRA1B, ZNF665, FASLG, BMP2, EEF1A1P5, TCF7, EOMES, NR0B2, ACACA, EIF4G2, MCM2, NRG2, TOR2A, CR1L, CIP2A, MTA1, RB1CC1, PIAS2, TRPM8, DMD, TDG, ELOVL2,
APBA1, PRKCB, DCN, RET, TRPM2, LTBP4, NFKBIA, FGF19, FGFR2, AMOT, KDM2B, RCE1, E2F8, NGF, RB1, FMO3, RPL23A, ITGB8, MYT1, NFYA, ROCK2, PLIN5, TCF4, ELK1, A2M,
MUC16, PCBP1, JUN, PLN, ESRRG, TXN, RUNX2, GLI2, PARG, PDCD10, H2AX, CYB5R4, PRKAA2, ZEB1, CDC42, NR4A1, IRF8, TXNRD1, LPL, KLF3, JUNB, IPPK, HOXA10, ESRP1, BMP10,
REL, WWTR1, FOXO6, RAB1C, NFKB1, PTH1R, ZNF160, STUB1, LCOR, ITGA6, EPN3, BATF2, SAMSN1, TAF4B, AMOTL2, ELOA, MBTPS1, HOXD10, PLK3, GCOM1, ELL, ZNF718, TEAD4, SNAI2, ACLY,
HSF2, SLC13A1, MXI1, KLF15, EFEMP2, DKK1, ACOT13, TRAF7, ZNF493, ATF1, SMAD1, IL6R, CDK6, CDH5, MAPK1, DOCK8, TIMP1, ELP3, ID2, ATF3, RHOJ, TP53BP2, MUC1, TRH, AATF,
BRMS1, RLIM, DPY30, ESR2, KNG1, INHA, HMGCR, RAP1GAP, GH2, STAT4, DAB2IP, PRKG1, NFE2L2, ATE1, SPTBN1, GALNT6, AMOTL1, PPARA, HOXC8, POLR2A, PTPA, TRADD, AFF4, TFDP1, ELF4,
GCLC, PTH, RICTOR, CRP, ZNF143, MYOCD, SMARCE1, TRIM37, PSEN1, AHR, CSNK2A3, LARP1, SUZ12, F3, INSIG1, PYHIN1, WNT2, POU2F1, ELAVL1, SURF1, PTTG3P, SIRT1, CUL4B, ZNF679, PLA2R1,
PGAM4, BRCA1, TET2, OBP2A, SRY, CNGB3, MLX, PTK2, RHOA, CBX3, POLG, TXNIP, H1-2, SIRT6, DPP4, HSP90AA4P, OLA1, BCL2L12, MAP3K1, ERF, CREB1, ERBB4, HSF1, TBX5, OBP2B,
EPCAM, GDF15, PNN, TRIM28, PKD1, DLX2, SLC2A1, PTBP1, TCF3, LPIN1, PRKCA, ERN1, PPP3CA, DRAP1, HDAC5, XPO1, MMP14, FGFR1, WASF1, YAP1, SRSF6, CDK9, BIRC8, CRTC2, TRAF2,
EID2, TSC2, E2F5, TNFSF13B, TWIST1, CSH1, NCAM1, CDKN2A, DDX17, BCKDHA, PGR, SRSF3, ARHGEF11, CLDN6, RPL15, NID1, MST1L, DVL1P1, CSF2, TRIB3, VDAC1, ALCAM, FABP5, FGF21, PNPT1,
OMG, ORC1, IL2RA, FADD, ZNF600, TFR2, GABPA, IL1A, BRD7, PSMB8, NFYC, ICMT, MFSD2A, MDGA2, NEDD4, ZNF732, RUNX1, SERPINF1, ACTB, SRC, BMPR2, ARID1B, ACACB, E2F4, NCOA4,
PSMB9, ALOX15, IDE, SLC18A2, MEF2D, TERT, PUF60, UCHL1, SULT2B1, DDX5, ID1, NIBAN2, ZNF722, HLX, CDC20, PAX7, EIF2AK2, HMGB2, RIPK2, SELENOS, CDC25B, CCNE1, CDK19, SETSIP, ABL1,
SMARCA1, SP4, UTRN, S100A9, FMR1, TFAP4, CYP7A1, TBXT, FOXO4, ZNF347, BDNF, RIGI, NDRG1, PAX3, BMP4, PIK3CA, XDH, GNA12, HGF, PAK1, CELA2A, SND1, MDM2, ATN1, YEATS4,
PPP2R2A, SLC3A2, CSRP3, PLAU, RNF20, APOB, RALA, SLC6A2, MDM4, MYOD1, REM2, NGFR, IL13, PNPLA8, U2AF2, BHLHA15, ZNF217, DTX1, SERPINE1, PEBP1, ACOX1, CNTF, RARA, NKX2-3, CYBA,
CEBPA, CCND1, NKX2-1, SAV1, HOXD3, ITGB4, AGT, HEXIM1, DIO2, MAPT, IRS1, MYBL2, STAT3, AGPAT2, MLXIPL, SP2, RUVBL1, MAPK10, RAE1, IGF2BP2, SFRP4, HBEGF, HNRNPK, WDR82, MAPK3,
TGFB3, FHL2, CENPX, PRKAG3, NFYB, DPH1, TLX1, RNASEL, LIMS2, NR3C2, URI1, APOE, RNF187, GLI1, CTSD, HIF1A, WNT5A, FGFR4, DDB2, MAP2K1, IL4, AKT3, NOX4, POR, MAPK8IP1,
TAL1, RXRA, CBX4, SREBF1, GPR17, CDX2, THY1, TWIST2, SERPINA1, PPP1R13L, NTRK2, HSP90AA1, TGFB1I1, CLCN5, FOXO3, ADRA1A, SFRP1, ZEB2, HUWE1, LIMS1, RBL1, IRF4, RBCK1, FGF10, COL18A1,
TIMP3, IAPP, MAPK7, RTN4, THBS4, ZNF728, CXCL12, PCBP2, BAG1, IL2RB, IL15, COL4A3, EZR, GNA14, CLTC, CD70, ADCYAP1, LONP1, APBB1, TCF7L2, IL2, IL31, MS4A1, SPP1, FLT1,
SNRNP70, HMGA1, TP73, PLK1, IARS1, PSMC3, SRA1, PDIA6, DNMT3B, SPARC, BCL6, SETD2, BUB3, CALCA, MBD2, PTTG1, NUMBL, CHRM1, MAP2K6, AKT1, SOD1, FBXO2, CLOCK, AK1, TP53,
PSMD10, GJA1, PER1, CBX1, CLCN1, PTTG2, ING1, MYCBP, ZNF382, FGF1, IFRD1, ZIC2, DYNLL1, TFAP2C, ELF3, SRSF1, CSF1R, HAO1, SUPT16H, GNMT, HDAC2, C3, GRP, UBD, ALDH2,
LRP6, SATB1, SAFB, PPARG, SERPINA3, PIWIL4, TEX11, DMP1, RBM17, ETV5, VAMP7, PPP3R1, RASSF1, NOTCH3, CBX7, VHL, IL17A, ZUP1, PCM1, GCK, HMG20A, HDAC6, NCOA3, LEP, CHFR,
SSRP1, EHF, WNT7B, JAK2, PRNP, RETN, KITLG, FN1, SCGB1A1, NOTCH1, CCN5, CDK4, PLAG1, LSS, DACH1, MTBP, GNA11, ARHGAP1, GATA4, CDK1, EFNA3, FGFR3, FOXO1, IGF1R, TNKS2,
E2F1, TGFB2, MYCN, APOA1, ERCC4, PORCN, SFN, ITGB3, SGPP2, BUB1B, ALOX5, MBD3, CD22, SH3BP2, CREBBP, TRPC4AP, FGF4, PTGS2, RING1, CSH2, SPTLC2, SIRT2, SMARCB1, CSNK2A2, ING4,
NCOA6, PPARGC1B, SLC25A13, GFI1, RND3, AXIN1, RPRD1B, BMI1, SRSF2, DGAT1, OGA, PRKAR1A, ITGAV, XRCC6, CLEC11A, STK3, GTF2I, SFTPA1, LIN9, CCN1, PAF1, ELK4, TGFBR2, PKP2, NRP2,
CBX5, RAMACL, RBX1, PSME3, IGFBP2, PTEN, MTOR, IPMK, MEOX2, EPHB4, MST1, CYP1A1, MAP3K5, E2F2, MAPK8, CREM, CDK2, SNW1, NRIP1, ENG, CTNNB1, TRPC1, FRAT1, CNOT7, PDE3A,
ARHGEF1, EFNA5, GPS2, CCN4, PDX1, KLK4, FOXM1, HDAC1, EPAS1, MNDA, SULF2, NDUFA13, PIAS1, NME1, PPARD, NANOG, MSTN, MAPK11, IREB2, FOLR1, TRRAP, AZGP1, SMURF2, PRTN3, TRAF6,
TLE1, RRP1B, TEAD2, IKBKB, CXCR1, FLOT2, ZNF595, RNF111, ADIPOQ, ABCB4, RASSF10, COP1, GJA8, MMP12, JUP, BANP, NEDD9, NR2E1, HELLS, HOXB13, CIDEC, SH3TC2, PHB2, SOX3, CCND2,
F2R, HSPA9, TSC22D3, GNAQ, ETS1, XRCC5, TNFSF10, ETV1, SLC29A1, SASH1, PTPN6, NFIC, BTG2, AKR1B1, MMP9, RAB1B, CTSB, BMAL1, KRAS, KHDRBS1, BTC, OGT, ANXA2P2, DES, MET,
CDC37, RARB, AGER, CDKN1B, HOXA13, HIC1, CHI3L1, PIM1, CTSG, SMO, TFF3, EDN1, IKZF1, CCN2, MAPK14, HOXB4, HSD17B13, RAMAC, FREM1, CD40, S100B, MAFF, PLD1, NF1, ZMIZ2,
MMP3, ERC1, EZH2, ROR2, CDK8, EPO, H1-3, SYVN1, MUC4, RPS6KB1, CDH1, SQSTM1, YY1, TFAM, MITF, PRKCG, FSHR, ARNT2, LEPR, BOK, ROCK1, RXRB, THRA, RUNX3, NR1I3,
GRN, DDX3X, POLR3G, GNL2, TNFSF12-TNFSF13, PPARGC1A, ABCB7, CST5, BMP7, TNFSF12, NRAS, IL6, DOT1L, ABCA1, BRD4, CAV3, RBPJ, LRP8, INS, FST, HSD11B1, INSR, DICER1, ADAMTS5, GSK3B,
ZAP70, LASP1, NLRP12, TAF4, CREB3L1, RBM14, TGFBR1, EGF, FZD8, KLHL2, SIX5, PLSCR1, ERBB3, PKM, MED13, YOD1, CTBP1, ATF4, CHD3, NKX3-1, KLF5, PPRC1, ZNF735, HDAC3, XBP1,
PTPN11, CDH13, NANOGP1, EMP2, DVL1, CD36, STAT5B, FGF3, DAPK3, MAPK9, CSF1, TNKS, DYRK1A, SLC9A1, IGF1, DLC1, HTT, DGCR8, AREG, ELOVL5, HOXA3, EGLN1, THRSP, GFAP, RPS6KA5,
DYSF, PROK2, EP300, XRN2, THBS1, ALKBH5, SOX6, ZNF90, EIF3E, SOX2, TBK1, IL1B, ZNF385B, S100A8, CEBPB, CLDN4, IQGAP2, SERPINB5, STRAP, PROK1, FH, CD38, CAMK4, CELA2B, GADD45G,
CR1, LIPE, PTPRR, SP3, SMARCA4, FABP2, AP2A1, SRF, ATG5, FAS, NELFB, TNFRSF1B, TLR9, RABL6, ZNF716, MAP3K8, NR1H2, NR3C1, PRMT5, RASSF8, ITGB1, NDUFAF3, CD44, PRAG1, CACNA1C,
EIF2S1, FOXP3, ALOX12, LCN2, KLF6, GPD1, TFRC, HYAL1, SP1, ZNF490, PPP2R5A, AR

Study: PMC8752757
